Organism: Escherichia coli K-12
Source: Gene Ontology annotations
Aspect: biological process
Evidence codes: IBA biological aspect of ancestor; IDA direct assay; IEA electronic annotation; IMP mutant phenotype; NAS non-traceable author statement

Genes annotated directly (13):
- sapA (putative periplasmic binding protein SapA): involved in, NAS PMID:18634750; IBA
- sapD (putrescine ABC exporter ATP binding protein SapD): involved in, NAS PMID:18634750; IEA
- yejB (putative oligopeptide ABC transporter membrane subunit YejB): involved in, NAS PMID:17873039
- sapF (putrescine ABC exporter ATP binding protein SapF): involved in, NAS PMID:18634750
- yhdX (putative ABC transporter membrane subunit YhdX): involved in, NAS PMID:18634750
- yejA (oligopeptide ABC transporter periplasmic binding protein YejA): involved in, NAS PMID:17873039; IBA
- yhdZ (putative ABC transporter ATP-binding subunit YhdZ): involved in, NAS PMID:18634750
- yejE (putative oligopeptide ABC transporter membrane subunit YejE): involved in, NAS PMID:17873039
- sbmA: acts upstream of or within, IMP PMID:17725560; IDA PMID:24078610 | involved in, IEA
- sapB (putrescine ABC exporter membrane subunit SapB): involved in, NAS PMID:18634750
- sapC (putrescine ABC exporter membrane protein SapC): involved in, NAS PMID:18634750
- yejF (oligopeptide ABC transporter ATP binding subunit YejF): involved in, NAS PMID:17873039; IEA
- yhdY (putative ABC transporter membrane subunit YhdY): involved in, NAS PMID:18634750

Genes annotated directly: involved in, IEA (13):
ddpD, dtpD, yojI, dtpC, gsiA, dppF, oppF, dtpB, oppD, dtpA, dppD, phnK, ddpF

Genes annotated directly: involved in, IBA (6):
ybaE, sgrR, oppA, nikA, mppA, ygiS

Complexes and other annotated entities (3):
- Peptide ABC transporter complex: involved in, NAS PMID:17873039
- Putative amino acid ABC transporter complex: involved in, NAS PMID:18634750
- Putative peptide ABC transporter: involved in, NAS PMID:18634750

Further genes annotated to more specific terms (22):
abgT, bcr, cydC, cydD, ddpA, ddpB, ddpC, dppA, dppB, dppC, gsiB, gsiC, gsiD, mdtK, nikB, nikC, nikD, nikE, oppB, oppC, ydeE, yeeO

GO term: peptide transport
The directed movement of peptides, compounds of two or more amino acids where the alpha carboxyl group of one is bound to the alpha amino group of another, into, out of or within a cell, or between cells, by means of some agent such as a transporter or pore.
Identifier: GO:0015833
Parent terms: is a transport
Child terms with annotated genes: oligopeptide transport (39); peptidoglycan-associated peptide transport (8)
